GOBP_COLLECTING_DUCT_DEVELOPMENT
Homo sapiens, MSigDB 2026.2.Hs, GO biological process

collecting duct development

Exact source: GO:0072044

Members (11):
- AQP2 (aquaporin 2)
- CALB1 (calbindin 1)
- DACT2 (dishevelled binding antagonist of beta catenin 2)
- NOTCH1 (notch receptor 1)
- PAX2 (paired box 2)
- PAX8 (paired box 8)
- PKD1 (polycystin 1, transient receptor potential channel interacting)
- PTCH1 (patched 1)
- SHH (sonic hedgehog signaling molecule)
- TFAP2B (transcription factor AP-2 beta)
- WNT7B (Wnt family member 7B)
